Organism: Homo sapiens
Source: Rat Genome Database disease ontology annotations
Evidence codes: ISO sequence orthology

Genes annotated directly (1):
- IL21 (interleukin 21): ISO PMID:26597007

Disease: encephalitozoonosis
A microsporidiosis that is a zoonotic infectious disease results in disseminated fungal infection in dogs, cats, hamsters, guinea pigs, rats, mice and humans, has material basis in Encephalitozoon cuniculi, has material basis in Encephalitozoon intestinalis or has material basis in Encephalitozoon hellem.
Identifier: DOID:4270
Synonyms: Encephalitozoonoses; infection by Encephalitozoon
Parent terms: is a microsporidiosis
